Organism: Bos taurus
Source: Gene Ontology annotations
Aspect: molecular function
Evidence codes: IBA biological aspect of ancestor; IEA electronic annotation; ISS sequence or structural similarity

Genes annotated directly (7):
- CAPN1 (calpain 1): enables, IEA; ISS; IBA
- CAPN12 (calpain 12): enables, IEA; IBA
- CAPN13 (calpain 13): enables, IEA; IBA
- CAPN2 (calpain 2): enables, IEA; ISS; IBA
- CAPN3 (calpain 3): enables, IEA; ISS; IBA
- CAPN5 (calpain 5): enables, IEA; IBA
- CAPNS1 (calpain small subunit 1): enables, ISS

Genes annotated directly: enables, IEA (7):
- ADGB (androglobin)
- CAPN8 (calpain 8)
- CAPN10 (calpain 10)
- CAPN11 (calpain 11)
- CAPN14 (calpain 14)
- CAPN7 (calpain 7)
- CAPN15 (calpain 15)

Shown not to apply (1):
- CAPN6 (calpain 6): enables, IBA

GO term: calcium-dependent cysteine-type endopeptidase activity
Catalysis of the hydrolysis of nonterminal peptide bonds in a polypeptide chain by a mechanism using a cysteine residue at the enzyme active center, and requiring the presence of calcium.
Identifier: GO:0004198
Parent terms: is a cysteine-type endopeptidase activity
